# SP1 (Sp1 transcription factor)

Organism: Homo sapiens
Source: ChEA3 tissue library, other lower GI
Content: genes co-expressed with the factor in samples of this tissue

Co-expressed genes (300):
NR2C2, BIVM-ERCC5, CSDE1, DYRK1A, FOXJ3, UBE4A, ZC3H11A, HIPK1, RAPGEF2, RMND5A, ECPAS, MCMBP, PDE8A, LRPPRC, ITPRID2, PUM2, TRAPPC11, USP24, EIF4B, NUP160, WDR11, WAC, CUL3, ICE1, PDS5A,
COPB1, MAPK1, MARCHF6, MAP2K4, CLTC, ATE1, NCKAP1, RBM12, PJA2, ADNP, POGK, PPP4R3A, CTNNB1, DENND11, SOS1, UBR2, DIP2B, MED14, KIDINS220, ATG2B, JAK1, ARFGEF2, PPP6R3, TPP2, KDM3A,
TOPBP1, GPBP1L1, ALS2, TM9SF2, UBTD2, ATP11B, KBTBD2, CAND1, OPA1, TRAPPC8, FEM1B, DOP1A, TRIP12, RYK, NPEPPS, ZNF12, ELP1, ARFGEF1, KIF5B, DHX9, BTBD1, PICALM, ARHGAP12, RAB3GAP2, ZFP62,
LATS1, VAPA, DNAJC13, RABEP1, NUP133, EIF4G2, IPO8, BRWD3, DENND4C, PAFAH1B1, MED23, GRSF1, BICRAL, STAG1, SCYL2, ZBTB5, GNA13, SP3, SMAD4, SOS2, TBC1D9, EEIG2, SEC24B, PANK3, UBP1,
TNKS2, USP38, SPAG9, MED13, NCOA2, ERBIN, WDR48, RELCH, KIF13A, RASA1, PCF11, CPD, CTNND1, EFR3A, SCAF8, NCBP1, RNF38, ZMYND11, ABCB10, EPC2, UBR1, SPG11, SAP30L, CNOT1, TNKS,
MTMR4, NBR1, CCDC50, BRAF, FBXW2, AGFG1, SNX13, CDK13, CLCN3, AGO1, EPG5, RHOT1, SERINC1, CAMK2D, APAF1, OGT, NUP205, VPS54, NHLRC2, INPP4A, LBR, GSPT1, TRIM44, RAB22A, MEX3C,
HNRNPLL, ZFYVE9, PPP3CB, AQR, MAPK14, HBP1, NEK7, TOMM70, RCOR1, TENT2, PCNX1, SETD2, COG3, SNX2, ZNF45, FCHSD2, SMCHD1, POLR2B, LRP6, ZZZ3, ACAP2, KDM3B, EDEM3, MAP3K7, XPO4,
HEATR5B, UHRF2, SPRED1, SF3B1, AGO4, ZBTB34, STRN, UBE3A, TAB2, DLG1, CDK17, GALNT1, RALGAPB, PIK3R4, CAB39, SLC71A1, FBXO38, KCTD20, LEMD3, AP1G1, UBR3, RNF169, CCDC6, PPP4R1, EFCAB14,
CAPN7, PRR14L, DHX15, IARS2, RAP2A, RBM33, PDCD6IP, SACM1L, EXOC2, WDR26, CDC23, MSH6, DARS2, SEPTIN2, NRAS, CUL4A, TCF20, RGPD6, KLHL12, FBXO30, RBM27, FBXO34, IPO5, MAN1A1, YES1,
EIF4EBP2, PPP2R5C, PPP1R15B, WWP1, RPRD1B, COPB2, SESN1, TOP2B, MKLN1, PPM1A, WDFY1, ITGB1, IREB2, YPEL2, ATP7A, ZNF318, UBR5, RARS2, HECTD1, DICER1, UBQLN1, RPS6KA3, PGM3, CANX, NUP50,
PHF10, STAG2, BMPR2, DDX47, FAN1, WAPL, ZC3H12C, USO1, SEPTIN10, YWHAQ, HS2ST1, KLHDC10, MYO1B, SEL1L, SETX, KLHL15, AFF1, ANKIB1, OTULIN, PAK2, RFX7, SLC35D1, LNPEP, RAD21, MARCHF7,
OXSR1, ZNF189, CDK8, AGPS, ANKMY2, ERLIN2, FGD6, GFPT1, PAIP1, ZNF207, ATF7IP, ENTPD4, GPAM, BLTP3B, REPS1, DMXL1, AFF4, GTF2I, EGLN1, CEP120, SH3GLB1, GLCE, ROCK2, SPAST, PLOD2
